Set: central sleep apnea
Species: Homo sapiens
Database: Harmonizome dataset DISEASES Text-mining Gene-Disease Association Evidence Scores
Description: A sleep apnea that is characterized by a malfunction of the basic neurological controls for breathing rate and the failure to give the signal to inhale, causing the individual to miss one or more cycles of breathing. (Human Disease Ontology, DOID_9220)
Set type: disease
Association: gene-disease associations from automated text-mining of biomedical literature
Measurement: association by text-mining

Genes (23):
NPPB, KCNK3, IK, NPPA, NOTO, TIMELESS, KCNK9, ARID1B, COX8A, KLK15, CHRM3, CPB1, CCNA2, TACR1, MAOA, ATXN3, NOS2, FGFR3, LMNA, CRP, CST3, IGF1, EDN1
